Set: syphilis
Species: Homo sapiens
Database: Harmonizome dataset GeneRIF Biological Term Annotations
Description: A primary bacterial infectious disease that is a sexually transmitted systemic disease, has_material_basis_in Treponema pallidum subsp pallidum, which is transmitted_by sexual contact, transmitted_by blood product transfusion, transmitted_by congenital method from mother to fetus or transmitted_by contact with infectious lesions. If left untreated, produces chancres, rashes, and systemic lesions in a clinical course with three stages continued over many years. (Human Disease Ontology, DOID_4166)
Set type: biological term
Association: gene-biological term associations from literature-supported statements describing functions of genes
Measurement: association by literature curation

Genes (4):
IFNG, HLA-DRB1, IL17A, HLA-C
